# RPSE

Organism: Escherichia coli K-12
Source: Enrichr library PPI Hub Proteins
Set type: proteins that physically interact with the named protein or belong to its complex
Resource: http://amp.pharm.mssm.edu/X2K

Genes (194):
ppa, rimO, pbpC, yhcO, plsB, thrS, matP, eno, rpsA, wcaK, slyD, hslO, gyrA, hslU, yiiS, ydiZ, rpsT, prs, pyrH, btuR, tmcA, hrpA, ffh, rplW, ycgY,
glmU, tsf, rne, greB, topA, rnr, tig, yfcD, tgt, lpxD, trmB, pnp, yhbQ, uvrD, znuC, tsaC, ynaE, ybhK, fimB, yacL, cspG, rplJ, rplR, rpsP, ybjX,
obgE, fadI, hisI, hfq, srlR, rnb, dnaB, rplC, rlmB, ftsZ, cspD, damX, ybeZ, topB, rpsM, nusA, asnS, dnaJ, nfsB, allR, rpsB, yfiF, rplD, era, der,
fliH, rpsI, ftsE, nrdR, rppH, rpsH, yjaB, waaA, dcyD, rplM, rpsN, crp, gyrB, glmM, coaD, rplU, rpoC, rpsD, rpsC, rimP, rpsF, nusB, dps, dnaA, ydfK,
rpsU, map, grpE, tag, yeeN, rnpA, rapA, fabZ, fldA, yfdK, yfhM, cspA, hscC, dcm, yjbM, recO, infB, cysC, hslR, cspE, rlhA, rhlB, nusG, cspC, rlmN,
rlmE, patZ, hscA, infC, btuE, rng, yfeZ, fdhF, spoT, rplQ, murQ, pssA, hyaF, deaD, rsmE, umuD, fis, tsaE, rnhA, rpsJ, lexA, yohF, cbrC, rluC, yibL,
mukB, rimK, rpoA, rpsS, selB, prfB, aidB, nrdG, trpS, NTCA, iclR, holC, rpsL, intA, glyQ, uvrC, rpoB, tufA, dusC, ybeY, rplA, nuoE, yecA, fabA, kilR,
ygiC, nfi, kdsA, ybcJ, tcdA, rplB, glpD, greA, rpoD, ulaR, ihfB, rpsG, yhaJ, lepA, smpB, ydiH, tcyN, cbpA, rluB
